# HP_PORTAL_FIBROSIS

Organism: Homo sapiens
Source: MSigDB 2026.2.Hs, Human Phenotype Ontology

Portal fibrosis. Fibroblast proliferation and fiber expansion from the portal areas to the lobule. [https://orcid.org/0000-0002-0736-9199]

Members (18):
ABCB11, ABCB4, ABCD3, ADK, ARG1, ATP7B, ATP8B1, CC2D2A, CEP83, DCDC2, MYO5B, PHKA2, PHKG2, PYGL, RPGRIP1L, SLC25A13, UNC45A, WDR35

Exact source: HP:0006580
